Organism: Homo sapiens
Source: Orphanet rare diseases and associated genes

Associated genes (5):
- SLC10A5 (solute carrier family 10 member 5): disease-causing germline mutation(s), PMID:38986003
- EPHX1 (epoxide hydrolase 1): disease-causing germline mutation(s), PMID:12878321 PMID:25992604
- SLC10A1 (solute carrier family 10 member 1): disease-causing germline mutation(s), PMID:28835676
- BAAT (bile acid-CoA:amino acid N-acyltransferase): disease-causing germline mutation(s), PMID:12704386
- TJP2 (tight junction protein 2): disease-causing germline mutation(s), PMID:12704386

Disease: Familial hypercholanemia
Familial hypercholanemia is a very rare genetic disorder characterized clinically by elevated serum bile acid concentrations, itching, and fat malabsorption reported in patients of Old Order Amish descent.
Identifier: ORPHA:238475
Parent terms: is a Bile acid synthesis defect with cholestasis and malabsorption
